Set: positive regulation of cellular component movement (GO:0051272)
Species: Drosophila melanogaster
Database: FlyEnrichr library GO Biological Process 2018
Set type: genes annotated to a Gene Ontology biological process

Genes (14):
- Wnt5 (Wnt oncogene analog 5)
- dsh (dishevelled)
- S6k (Ribosomal protein S6 kinase)
- mmy (mummy)
- DCTN2-p50 (Dynactin 2, p50 subunit)
- raptor (raptor)
- mTor (mechanistic Target of rapamycin)
- Rac1 (Rac1)
- stan (starry night)
- Vang (Van Gogh)
- pk (prickle)
- Rheb (Ras homolog enriched in brain)
- fz (frizzled)
- AMPKalpha (AMP-activated protein kinase alpha subunit)
